positive regulation of macroautophagy
Schizosaccharomyces pombe, Gene Ontology annotations

Any process, such as recognition of nutrient depletion, that activates or increases the rate of macroautophagy to bring cytosolic macromolecules to the vacuole/lysosome for degradation.

Identifier: GO:0016239
Synonyms: positive regulation of starvation-induced autophagy; up regulation of macroautophagy; up-regulation of macroautophagy; upregulation of macroautophagy
Parent terms: is a positive regulation of autophagy; is a regulation of macroautophagy
Regulates: positively regulates macroautophagy
Child terms with annotated genes: positive regulation of reticulophagy (1); positive regulation of autophagosome maturation (1)
Aspect: biological process
Evidence codes: IBA biological aspect of ancestor; ISO sequence orthology

Genes annotated directly (4):
- sea2 (SEACAT complex subunit Sea2): involved in, IBA
- clg1 (cyclin Clg1): involved in, ISO
- tsc2 (Rheb GAP, tuberin Tsc2): involved in, IBA
- SPOM_SPAC18B11.11 (GTPase-activating protein): involved in, IBA

Further genes annotated to more specific terms (2):
- ire1 (serine/threonine protein kinase Ppk4)
- ptc4 (mitochondrial serine/threonine protein phosphatase PP2C catalytic subunit Ptc4)
